positive regulation of muscle cell differentiation (GO:0051149)
Rattus norvegicus, miEAA, GO Annotations indirect mature

microRNAs (1):
rno-miR-434-3p
